GO term: monoatomic anion homeostasis
Species: Rattus norvegicus
Database: Gene Ontology annotations
Description: Any process involved in the maintenance of an internal steady state of monoatomic anions within an organism or cell. Monatomic anions (also called simple anions) are anions consisting of exactly one atom.
Identifier: GO:0055081
Parent terms: is a monoatomic ion homeostasis
Child terms with annotated genes: intracellular monoatomic anion homeostasis (14); chloride ion homeostasis (18)
Aspect: biological process
Evidence codes: IDA direct assay

Genes annotated directly (2):
- Cps1 (carbamoyl-phosphate synthase 1): involved in, IDA PMID:4062872
- Otc (ornithine transcarbamylase): involved in, IDA PMID:4062872

Further genes annotated to more specific terms (18):
- Abcc2 (ATP binding cassette subfamily C member 2)
- Kcne3 (potassium voltage-gated channel subfamily E regulatory subunit 3)
- Ca12 (carbonic anhydrase 12)
- Cacna1a (calcium voltage-gated channel subunit alpha1 A)
- Spp1 (secreted phosphoprotein 1)
- Stk39 (serine threonine kinase 39)
- Slc12a5 (solute carrier family 12 member 5)
- Slc12a2 (solute carrier family 12 member 2)
- Ckb (creatine kinase B)
- Tbxas1 (thromboxane A synthase 1)
- Kcnq1 (potassium voltage-gated channel subfamily Q member 1)
- Wnk4 (WNK lysine deficient protein kinase 4)
- Slc12a4 (solute carrier family 12 member 4)
- Umod (uromodulin)
- Faslg (Fas ligand)
- Slc12a6 (solute carrier family 12, member 6)
- Atp6v1b1 (ATPase H+ transporting V1 subunit B1)
- Ptk2 (protein tyrosine kinase 2)
